# PMC4467434 F6

Organism: Homo sapiens
Source: Enrichr library PFOCR Pathways 2023
Set type: genes read from a pathway figure of a published paper
Resource: https://pfocr.wikipathways.org/

Genes (25):
- BMP1 (bone morphogenetic protein 1)
- BMP2 (bone morphogenetic protein 2)
- BMP4 (bone morphogenetic protein 4)
- BMP5 (bone morphogenetic protein 5)
- BMP6 (bone morphogenetic protein 6)
- BMP7 (bone morphogenetic protein 7)
- BMP8A (bone morphogenetic protein 8a)
- BMP8B (bone morphogenetic protein 8b)
- BMPR1A (bone morphogenetic protein receptor type 1A)
- BMPR1B (bone morphogenetic protein receptor type 1B)
- BMPR2 (bone morphogenetic protein receptor type 2)
- PC (pyruvate carboxylase)
- PCX
- SKIL (SKI like proto-oncogene)
- SMAD1 (SMAD family member 1)
- SMAD2 (SMAD family member 2)
- SMAD3 (SMAD family member 3)
- SMAD4 (SMAD family member 4)
- SMAD5 (SMAD family member 5)
- SMAD9 (SMAD family member 9)
- TGFB1 (transforming growth factor beta 1)
- TGFB2 (transforming growth factor beta 2)
- TGFB3 (transforming growth factor beta 3)
- TGFBR1 (transforming growth factor beta receptor 1)
- TGFBR2 (transforming growth factor beta receptor 2)

Study: PMC4467434
